# purinergic nucleotide receptor signaling pathway

Organism: Arabidopsis thaliana
Source: Gene Ontology annotations
Aspect: biological process
Evidence codes: IDA direct assay

The series of molecular signals initiated by an extracellular purine nucleotide binding to its receptor, and ending with the regulation of a downstream cellular process, e.g. transcription.

Shown not to apply (1):
- APY1 (apyrase 1): involved in, IDA PMID:25822168

Further genes annotated to more specific terms (1):
AT3G45430

Identifier: GO:0035590
Synonyms: purinergic nucleotide receptor signalling pathway
Parent terms: is a cell surface receptor signaling pathway
Child terms with annotated genes: G protein-coupled purinergic nucleotide receptor signaling pathway (1)
